Organism: Macaca mulatta
Source: Gene Ontology annotations
Aspect: biological process
Evidence codes: IBA biological aspect of ancestor; IEA electronic annotation; ISS sequence or structural similarity

Genes annotated directly (2):
- HSPD1 (heat shock protein family D (Hsp60) member 1): involved in, ISS
- HSPA2 (heat shock protein family A (Hsp70) member 2): involved in, ISS

Genes annotated directly: involved in, IEA (7):
- ACOT11 (acyl-CoA thioesterase 11)
- CHRNA7 (cholinergic receptor nicotinic alpha 7 subunit)
- CIRBP
- DAZAP1 (DAZ associated protein 1)
- SCN11A (sodium voltage-gated channel alpha subunit 11)
- TRPA1 (transient receptor potential cation channel subfamily A member 1)
- ZNF516 (zinc finger protein 516)

Genes annotated directly: involved in, IBA (4):
UCP2, UCP1, SLC25A27, UCP3

Further genes annotated to more specific terms (6):
APPL2, DNAJC3, EIF2AK3, EIF2AK4, RNF34, SAXO1

GO term: response to cold
Any process that results in a change in state or activity of a cell or an organism (in terms of movement, secretion, enzyme production, gene expression, etc.) as a result of a cold stimulus, a temperature stimulus below the optimal temperature for that organism.
Identifier: GO:0009409
Parent terms: is a response to stress; is a response to temperature stimulus
Child terms with annotated genes: cold acclimation (2); cellular response to cold (7)
